Organism: Homo sapiens
Source: Harmonizome dataset PFOCR Pathway Figure Associations 2023
Set type: pathway

Genes (9):
C2, C4A, C4B, C5, C6, C7, CD59, CR1, CR2

Gene list: PMC3091762__F9
IPA representation of the complement system pathway enriched in cluster 6, 3 hours post-infestation with P (Pathway Figure Optical Character Recognition, )
Study: PMC3091762
Link: https://pfocr.wikipathways.org/figures/PMC3091762__F9.html
